H3K27
Homo sapiens, LncTarD

Positively regulated targets (1):
- lnc-SLC4A1-1: Breast cancer, acetylation, apoptosis process(-);cell proliferation(+);cell migration(+);cell invasion(+);; PMID 31556319
